microRNA set: NONMMUG011597
Species: Mus musculus
Database: miEAA, NPInter mature

microRNAs (15):
mmu-miR-134-5p, mmu-miR-137-3p, mmu-miR-153-3p, mmu-miR-154-5p, mmu-miR-19a-3p, mmu-miR-19b-3p, mmu-miR-25-3p, mmu-miR-32-5p, mmu-miR-33-5p, mmu-miR-363-3p, mmu-miR-367-3p, mmu-miR-433-3p, mmu-miR-758-3p, mmu-miR-92a-3p, mmu-miR-92b-3p
